Organism: Gallus gallus
Source: Gene Ontology annotations
Aspect: biological process
Evidence codes: IBA biological aspect of ancestor; IEA electronic annotation; ISS sequence or structural similarity

Genes annotated directly (4):
- GABRB3 (gamma-aminobutyric acid type A receptor beta3 subunit): involved in, IEA; ISS
- GABRG2 (gamma-aminobutyric acid type A receptor gamma2 subunit): involved in, ISS; IBA; IEA
- LGI2 (leucine rich repeat LGI family member 2): involved in, IBA; IEA
- GABRA1 (gamma-aminobutyric acid type A receptor alpha1 subunit): involved in, ISS; IBA

Genes annotated directly: involved in, IBA (6):
GABRA6, GABRE, GABRA3, GABRG1, GABRA4, GABRA5

Genes annotated directly: involved in, IEA (4):
CBLN3, HAPLN4, SRGAP2, FGF13

GO term: inhibitory synapse assembly
The aggregation, arrangement and bonding together of a set of components to form an inhibitory synapse.
Identifier: GO:1904862
Synonyms: inhibitory synapse formation
Parent terms: is a synapse assembly
